Organism: Homo sapiens
Source: miEAA, miRTarBase mature

microRNAs (13):
- hsa-miR-6849-3p
- hsa-miR-3135a
- hsa-miR-4252
- hsa-miR-6501-3p
- hsa-miR-542-3p
- hsa-miR-124-3p
- hsa-miR-4793-3p
- hsa-miR-6800-5p
- hsa-miR-508-5p
- hsa-miR-7703
- hsa-miR-766-3p
- hsa-miR-6512-3p
- hsa-miR-6720-5p

microRNA set: IMPACT
